Organism: Dictyostelium discoideum
Source: Gene Ontology annotations
Aspect: molecular function
Evidence codes: IBA biological aspect of ancestor; IEA electronic annotation

Genes annotated directly (2):
- pccB (propanoyl-CoA:carbon dioxide ligase beta subunit): enables, IEA; IBA
- pccA (propanoyl-CoA:carbon dioxide ligase alpha subunit): enables, IEA; IBA

GO term: propionyl-CoA carboxylase activity
Catalysis of the reaction: ATP + propanoyl-CoA + HCO3- = ADP + phosphate + (S)-methylmalonyl-CoA.
Identifier: GO:0004658
Parent terms: is a CoA carboxylase activity
